Bothnia retinal dystrophy
Xenopus laevis, Alliance of Genome Resources disease annotations

A fundus dystrophy that is characterized by early onset of night blindness and decreased visual acuity that progresses to blindness in early adulthood, has material basis in mutation in RLBP1 gene.

Identifier: DOID:0050683
Synonyms: Vasterbotten dystrophy
Parent terms: is a fundus dystrophy; is a Hereditary Eye Diseases
Evidence codes: IEA electronic annotation

Associated genes (2):
- rlbp1.L (retinaldehyde binding protein 1 L homeolog): implicated via orthology, IEA based on RLBP1 (Hsa)
- rlbp1.S (retinaldehyde binding protein 1 S homeolog): implicated via orthology, IEA based on RLBP1 (Hsa)
